Organism: Candida albicans SC5314
Source: Candida Genome Database phenotype annotations (part 2 of 2)
Aspect: observable

Genes whose perturbation gives this phenotype, continued:
- CAALFM_C307740WA: null, heterozygous diploid, competitive growth, SC medium PMID:20949076
- ATO1: null, heterozygous diploid, competitive growth, SC medium PMID:20949076
- RIB1 (GTP cyclohydrolase II): null, heterozygous diploid, classical genetics, for riboflavin production PMID:39404356
- CPP1: null, heterozygous diploid, competitive growth, YNB medium PMID:20949076; null, heterozygous diploid, competitive growth, SLAD medium PMID:20949076
- CHS3: null, heterozygous diploid, competitive growth, YPD medium PMID:20949076
- INP52: null, heterozygous diploid, competitive growth, YNB medium PMID:20949076
- CAALFM_C402780WA: null, heterozygous diploid, competitive growth, SLAD medium PMID:20949076
- GUT2: null, heterozygous diploid, competitive growth, YNB medium PMID:20949076; null, heterozygous diploid, competitive growth, YPD medium PMID:20949076
- RPS15: null, heterozygous diploid, competitive growth, SC medium PMID:20949076; null, heterozygous diploid, competitive growth, YNB medium PMID:20949076; null, heterozygous diploid, competitive growth, SLAD medium PMID:20949076
- NUP188: null, heterozygous diploid, competitive growth, SC medium PMID:20949076; null, heterozygous diploid, competitive growth, SLAD medium PMID:20949076; null, heterozygous diploid, competitive growth, YPD medium PMID:20949076
- CAALFM_C200860CA (uncharacterized protein): null, heterozygous diploid, competitive growth, SLAD medium PMID:20949076; null, heterozygous diploid, competitive growth, YPD medium PMID:20949076
- GRR1: null, heterozygous diploid, competitive growth, SLAD medium PMID:20949076
- HAC1: null, heterozygous diploid, competitive growth, YPD medium PMID:20949076
- RPS21B: null, heterozygous diploid, competitive growth, SC medium PMID:20949076; null, heterozygous diploid, competitive growth, YPD medium PMID:20949076; null, heterozygous diploid, competitive growth, SLAD medium PMID:20949076
- CAALFM_C400730CA: null, heterozygous diploid, competitive growth, YPD medium PMID:20949076; null, heterozygous diploid, competitive growth, YNB medium PMID:20949076
- SPO22: null, heterozygous diploid, competitive growth, SC medium PMID:20949076; null, heterozygous diploid, competitive growth, SLAD medium PMID:20949076
- MSO1: null, heterozygous diploid, competitive growth, SLAD medium PMID:20949076; null, heterozygous diploid, competitive growth, YPD medium PMID:20949076
- CSU52: null, heterozygous diploid, competitive growth, SC medium PMID:20949076; null, heterozygous diploid, competitive growth, YPD medium PMID:20949076; null, heterozygous diploid, competitive growth, YNB medium PMID:20949076
- IFM3: null, heterozygous diploid, competitive growth, YNB medium PMID:20949076
- LDG3: null, heterozygous diploid, competitive growth, YPD medium PMID:20949076
- CAALFM_CR01490CA: null, heterozygous diploid, competitive growth, YPD medium PMID:20949076; null, heterozygous diploid, competitive growth, SLAD medium PMID:20949076; null, heterozygous diploid, competitive growth, YNB medium PMID:20949076
- SPC110: null, heterozygous diploid, competitive growth, SC medium PMID:20949076
- CAALFM_C403370CA: null, heterozygous diploid, competitive growth, YNB medium PMID:20949076; null, heterozygous diploid, competitive growth, SC medium PMID:20949076; null, heterozygous diploid, competitive growth, SLAD medium PMID:20949076
- FOL3: null, heterozygous diploid, competitive growth, YPD medium PMID:20949076; null, heterozygous diploid, competitive growth, YNB medium PMID:20949076; null, heterozygous diploid, competitive growth, SLAD medium PMID:20949076
- CAALFM_C102850WA: null, heterozygous diploid, competitive growth, YPD medium PMID:20949076
- OFD1: null, heterozygous diploid, competitive growth, SC medium PMID:20949076; null, heterozygous diploid, competitive growth, YPD medium PMID:20949076; null, heterozygous diploid, competitive growth, SLAD medium PMID:20949076
- CAALFM_C401300WA (Nem1-Spo7 phosphatase catalytic subunit): null, heterozygous diploid, competitive growth, SLAD medium PMID:20949076; null, heterozygous diploid, competitive growth, YNB medium PMID:20949076; null, heterozygous diploid, competitive growth, YPD medium PMID:20949076
- CAALFM_C306950WA: null, heterozygous diploid, competitive growth, YPD medium PMID:20949076; null, heterozygous diploid, competitive growth, SC medium PMID:20949076; null, heterozygous diploid, competitive growth, YNB medium PMID:20949076
- RPL32: null, heterozygous diploid, competitive growth, SLAD medium PMID:20949076; null, heterozygous diploid, competitive growth, YNB medium PMID:20949076; null, heterozygous diploid, competitive growth, SC medium PMID:20949076; 1 more
- CAALFM_CR01250CA: null, heterozygous diploid, competitive growth, SLAD medium PMID:20949076; null, heterozygous diploid, competitive growth, YNB medium PMID:20949076
- PCL5: null, heterozygous diploid, competitive growth, YPD medium PMID:20949076
- RIM11 (serine/threonine protein kinase): null, heterozygous diploid, competitive growth, YPD medium PMID:20949076
- TIF35: null, heterozygous diploid, competitive growth, YPD medium PMID:20949076; null, heterozygous diploid, competitive growth, SLAD medium PMID:20949076; null, heterozygous diploid, competitive growth, YNB medium PMID:20949076; 1 more
- ABC1: null, heterozygous diploid, competitive growth, YPD medium PMID:20949076
- CAALFM_C205270WA: null, heterozygous diploid, competitive growth, YPD medium PMID:20949076; null, heterozygous diploid, competitive growth, SLAD medium PMID:20949076
- GCD11: null, heterozygous diploid, competitive growth, SC medium PMID:20949076
- NOP1: null, heterozygous diploid, competitive growth, SLAD medium PMID:20949076; null, heterozygous diploid, competitive growth, YPD medium PMID:20949076
- CAALFM_C305990CA: null, heterozygous diploid, competitive growth, SLAD medium PMID:20949076
- RBF1: null, heterozygous diploid, competitive growth, SLAD medium PMID:20949076; null, heterozygous diploid, competitive growth, SC medium PMID:20949076; null, heterozygous diploid, competitive growth, YPD medium PMID:20949076
- RPS1: null, heterozygous diploid, competitive growth, YPD medium PMID:20949076; null, heterozygous diploid, competitive growth, SC medium PMID:20949076; null, heterozygous diploid, competitive growth, YNB medium PMID:20949076; 1 more
- SEC20: null, heterozygous diploid, competitive growth, YPD medium PMID:20949076
- APC1: null, heterozygous diploid, competitive growth, YPD medium PMID:20949076
- CEF1 (Cef1p): null, heterozygous diploid, competitive growth, YPD medium PMID:20949076
- CAALFM_C505130CA: null, heterozygous diploid, competitive growth, YPD medium PMID:20949076
- CAALFM_CR08610WA: null, heterozygous diploid, competitive growth, SLAD medium PMID:20949076; null, heterozygous diploid, competitive growth, YNB medium PMID:20949076
- CAALFM_C404620CA: null, heterozygous diploid, competitive growth, SLAD medium PMID:20949076
- CAALFM_C600550WA (mitochondrial 37S ribosomal protein PET123): null, heterozygous diploid, competitive growth, YPD medium PMID:20949076
- MAS2: null, heterozygous diploid, competitive growth, YPD medium PMID:20949076; null, heterozygous diploid, competitive growth, SC medium PMID:20949076
- JEN2: null, heterozygous diploid, competitive growth, SLAD medium PMID:20949076
- TOS1: null, heterozygous diploid, competitive growth, YPD medium PMID:20949076; null, heterozygous diploid, competitive growth, YNB medium PMID:20949076; null, heterozygous diploid, competitive growth, SLAD medium PMID:20949076
- CAALFM_C109550WA: null, heterozygous diploid, competitive growth, YNB medium PMID:20949076; null, heterozygous diploid, competitive growth, SLAD medium PMID:20949076
- CAALFM_C105750CA: null, heterozygous diploid, competitive growth, YPD medium PMID:20949076; null, heterozygous diploid, competitive growth, SC medium PMID:20949076; null, heterozygous diploid, competitive growth, YNB medium PMID:20949076
- RPS30: null, heterozygous diploid, competitive growth, SC medium PMID:20949076; null, heterozygous diploid, competitive growth, YPD medium PMID:20949076; null, heterozygous diploid, competitive growth, YNB medium PMID:20949076; 1 more
- CAALFM_C208740WA (uncharacterized protein): null, heterozygous diploid, competitive growth, SC medium PMID:20949076
- SGD1: null, heterozygous diploid, competitive growth, YNB medium PMID:20949076; null, heterozygous diploid, competitive growth, YPD medium PMID:20949076; null, heterozygous diploid, competitive growth, SLAD medium PMID:20949076
- EST1: null, heterozygous diploid, competitive growth, SLAD medium PMID:20949076; null, heterozygous diploid, competitive growth, YPD medium PMID:20949076
- CAALFM_CR04020CA: null, heterozygous diploid, competitive growth, SC medium PMID:20949076; null, heterozygous diploid, competitive growth, YPD medium PMID:20949076
- SRX1: null, heterozygous diploid, competitive growth, YPD medium PMID:20949076
- CAALFM_CR05910WA: null, heterozygous diploid, competitive growth, YNB medium PMID:20949076; null, heterozygous diploid, competitive growth, YPD medium PMID:20949076; null, heterozygous diploid, competitive growth, SLAD medium PMID:20949076
- CAALFM_C303540WA: null, heterozygous diploid, competitive growth, SC medium PMID:20949076; null, heterozygous diploid, competitive growth, YPD medium PMID:20949076
- ATG10: null, heterozygous diploid, competitive growth, SC medium PMID:20949076
- SSK2: null, heterozygous diploid, competitive growth, YNB medium PMID:20949076; null, heterozygous diploid, competitive growth, SLAD medium PMID:20949076; null, heterozygous diploid, competitive growth, SC medium PMID:20949076; 1 more
- CAALFM_C109310CA: null, heterozygous diploid, competitive growth, YPD medium PMID:20949076; null, heterozygous diploid, competitive growth, SC medium PMID:20949076; null, heterozygous diploid, competitive growth, YNB medium PMID:20949076; 1 more
- HST3: null, heterozygous diploid, competitive growth, SC medium PMID:20949076; null, heterozygous diploid, competitive growth, YPD medium PMID:20949076
- FGR17: null, heterozygous diploid, competitive growth, SLAD medium PMID:20949076
- CAALFM_CR04170WA (rRNA (cytosine-C5-)-methyltransferase): null, heterozygous diploid, competitive growth, SLAD medium PMID:20949076
- TTR1: null, heterozygous diploid, competitive growth, YPD medium PMID:20949076
- TEF2: null, heterozygous diploid, competitive growth, YPD medium PMID:20949076; null, heterozygous diploid, competitive growth, YNB medium PMID:20949076
- DAO1: null, heterozygous diploid, competitive growth, SC medium PMID:20949076
- RFA1: null, heterozygous diploid, competitive growth, SLAD medium PMID:20949076
- NUC2: null, heterozygous diploid, competitive growth, SC medium PMID:20949076; null, heterozygous diploid, competitive growth, SLAD medium PMID:20949076
- CAALFM_CR03260WA: null, heterozygous diploid, competitive growth, SLAD medium PMID:20949076; null, heterozygous diploid, competitive growth, YPD medium PMID:20949076
- CCH1 (Cch1p): null, heterozygous diploid, competitive growth, SLAD medium PMID:20949076; null, heterozygous diploid, competitive growth, SC medium PMID:20949076; null, heterozygous diploid, competitive growth, YPD medium PMID:20949076
- MSN4: null, heterozygous diploid, competitive growth, SC medium PMID:20949076; null, heterozygous diploid, competitive growth, SLAD medium PMID:20949076
- CNT: null, heterozygous diploid, competitive growth, YPD medium PMID:20949076
- TPT1: null, heterozygous diploid, competitive growth, SLAD medium PMID:20949076; null, heterozygous diploid, competitive growth, YNB medium PMID:20949076
- CAALFM_C501310WA: null, heterozygous diploid, competitive growth, YNB medium PMID:20949076; null, heterozygous diploid, competitive growth, SC medium PMID:20949076; null, heterozygous diploid, competitive growth, YPD medium PMID:20949076; 1 more
- SUA72: null, heterozygous diploid, competitive growth, SLAD medium PMID:20949076; null, heterozygous diploid, competitive growth, SC medium PMID:20949076
- ALG11: null, heterozygous diploid, competitive growth, YPD medium PMID:20949076
- PRD1: null, heterozygous diploid, competitive growth, SLAD medium PMID:20949076; null, heterozygous diploid, competitive growth, SC medium PMID:20949076; null, heterozygous diploid, competitive growth, YPD medium PMID:20949076
- RCH1: null, heterozygous diploid, competitive growth, YPD medium PMID:20949076
- CAALFM_C208960CA: null, heterozygous diploid, competitive growth, SLAD medium PMID:20949076; null, heterozygous diploid, competitive growth, YPD medium PMID:20949076
- HSM3: null, heterozygous diploid, competitive growth, SLAD medium PMID:20949076
- BMS1: null, heterozygous diploid, competitive growth, YPD medium PMID:20949076; null, heterozygous diploid, competitive growth, YNB medium PMID:20949076
- DUO1: null, heterozygous diploid, competitive growth, SLAD medium PMID:20949076; null, heterozygous diploid, competitive growth, YNB medium PMID:20949076
- DPB2: null, heterozygous diploid, competitive growth, YNB medium PMID:20949076
- TPK1: null, heterozygous diploid, competitive growth, YPD medium PMID:20949076
- PUS4: null, heterozygous diploid, competitive growth, YPD medium PMID:20949076; null, heterozygous diploid, competitive growth, SC medium PMID:20949076; null, heterozygous diploid, competitive growth, SLAD medium PMID:20949076
- CAALFM_C301280WA: null, heterozygous diploid, competitive growth, SLAD medium PMID:20949076; null, heterozygous diploid, competitive growth, SC medium PMID:20949076; null, heterozygous diploid, competitive growth, YPD medium PMID:20949076
- RPL43A: null, heterozygous diploid, competitive growth, SC medium PMID:20949076; null, heterozygous diploid, competitive growth, SLAD medium PMID:20949076; null, heterozygous diploid, competitive growth, YPD medium PMID:20949076; 1 more
- RPS26A: null, heterozygous diploid, competitive growth, YPD medium PMID:20949076; null, heterozygous diploid, competitive growth, SLAD medium PMID:20949076; null, heterozygous diploid, competitive growth, YNB medium PMID:20949076; 1 more
- MRV6: null, heterozygous diploid, competitive growth, YNB medium PMID:20949076; null, heterozygous diploid, competitive growth, YPD medium PMID:20949076
- PAP1: null, heterozygous diploid, competitive growth, SLAD medium PMID:20949076
- CAALFM_C703890CA: null, heterozygous diploid, competitive growth, SLAD medium PMID:20949076
- NOG2: null, heterozygous diploid, competitive growth, SC medium PMID:20949076
- CAALFM_C505340WA: null, heterozygous diploid, competitive growth, YPD medium PMID:20949076
- CAALFM_C112740WA: null, heterozygous diploid, competitive growth, YPD medium PMID:20949076; null, heterozygous diploid, competitive growth, SC medium PMID:20949076; null, heterozygous diploid, competitive growth, YNB medium PMID:20949076; 1 more
- TSR1: null, heterozygous diploid, competitive growth, SLAD medium PMID:20949076; null, heterozygous diploid, competitive growth, YNB medium PMID:20949076; null, heterozygous diploid, competitive growth, SC medium PMID:20949076
- RPS14B: null, heterozygous diploid, competitive growth, YPD medium PMID:20949076
- CAALFM_C107640CA: null, heterozygous diploid, competitive growth, YPD medium PMID:20949076
- GCN1: null, heterozygous diploid, competitive growth, SC medium PMID:20949076
- STE24: null, heterozygous diploid, competitive growth, SLAD medium PMID:20949076
- DAM1: null, heterozygous diploid, competitive growth, SC medium PMID:20949076
- CAALFM_C600660CA: null, heterozygous diploid, competitive growth, SC medium PMID:20949076
- CAALFM_C306640WA: null, heterozygous diploid, competitive growth, SC medium PMID:20949076; null, heterozygous diploid, competitive growth, YNB medium PMID:20949076; null, heterozygous diploid, competitive growth, SLAD medium PMID:20949076; 1 more
- UGP1: null, heterozygous diploid, competitive growth, YPD medium PMID:20949076; null, heterozygous diploid, competitive growth, SC medium PMID:20949076; null, heterozygous diploid, competitive growth, SLAD medium PMID:20949076; 1 more
- TSC13: null, heterozygous diploid, competitive growth, YPD medium PMID:20949076; null, heterozygous diploid, competitive growth, SC medium PMID:20949076; null, heterozygous diploid, competitive growth, SLAD medium PMID:20949076; 1 more
- CAALFM_C202790CA: null, heterozygous diploid, competitive growth, SLAD medium PMID:20949076; null, heterozygous diploid, competitive growth, YPD medium PMID:20949076; null, heterozygous diploid, competitive growth, SC medium PMID:20949076; 1 more
- LYS142: null, heterozygous diploid, competitive growth, YPD medium PMID:20949076; null, heterozygous diploid, competitive growth, SLAD medium PMID:20949076
- MMS21: null, heterozygous diploid, competitive growth, YNB medium PMID:20949076
- CAALFM_C601810WA: null, heterozygous diploid, competitive growth, SC medium PMID:20949076
- CAALFM_C403830WA: null, heterozygous diploid, competitive growth, YNB medium PMID:20949076; null, heterozygous diploid, competitive growth, SLAD medium PMID:20949076; null, heterozygous diploid, competitive growth, SC medium PMID:20949076
- NAG3: null, heterozygous diploid, competitive growth, SC medium PMID:20949076
- SNQ2: null, heterozygous diploid, competitive growth, SC medium PMID:20949076
- RRP6: null, heterozygous diploid, competitive growth, SC medium PMID:20949076
- CKA2: null, heterozygous diploid, competitive growth, YPD medium PMID:20949076
- GPX2: null, heterozygous diploid, competitive growth, SLAD medium PMID:20949076; null, heterozygous diploid, competitive growth, YNB medium PMID:20949076
- SKI8: null, heterozygous diploid, competitive growth, SC medium PMID:20949076
- FUR1: null, heterozygous diploid, competitive growth, SLAD medium PMID:20949076
- NUC1: null, heterozygous diploid, competitive growth, SLAD medium PMID:20949076
- CAALFM_C200420WA: null, heterozygous diploid, competitive growth, YPD medium PMID:20949076
- CAALFM_C207390CA: null, heterozygous diploid, competitive growth, YNB medium PMID:20949076
- CAALFM_C401430CA (uncharacterized protein): null, heterozygous diploid, competitive growth, YPD medium PMID:20949076
- CAALFM_C601470WA: null, heterozygous diploid, competitive growth, YPD medium PMID:20949076; null, heterozygous diploid, competitive growth, SLAD medium PMID:20949076; null, heterozygous diploid, competitive growth, YNB medium PMID:20949076
- IPL1: null, heterozygous diploid, competitive growth, SLAD medium PMID:20949076
- CAALFM_C602800WA: null, heterozygous diploid, competitive growth, YNB medium PMID:20949076; null, heterozygous diploid, competitive growth, SC medium PMID:20949076; null, heterozygous diploid, competitive growth, SLAD medium PMID:20949076; 1 more
- CAALFM_C210850CA: null, heterozygous diploid, competitive growth, YPD medium PMID:20949076

Phenotype: haploinsufficient
The heterozygous diploid displays a decreased growth rate relative to a diploid that is homozygous wild type at that locus.
Identifier: APO:0000152
Parent terms: is a fitness
